Set: TRIM28 (part 1 of 2)
Species: Homo sapiens
Database: Harmonizome dataset ChEA Transcription Factor Targets
Description: tripartite motif containing 28. The protein encoded by this gene mediates transcriptional control by interaction with the Kruppel-associated box repression domain found in many transcription factors. The protein localizes to the nucleus and is thought to associate with specific chromatin regions. The protein is a member of the tripartite motif family. This tripartite motif includes three zinc-binding domains, a RING, a B-box type 1 and a B-box type 2, and a coiled-coil region. [provided by RefSeq, Jul 2008] (NCBI Entrez Gene Database, 10155)
Link: http://www.ncbi.nlm.nih.gov/gene/10155
Set type: transcription factor
Association: target gene-transcription factor associations from low-throughput or high-throughput transcription factor functional studies
Measurement: association by data aggregation

Genes (3707):
A2M, AAAS, AAGAB, AARS1, AASS, AATF, ABCA17P, ABCA2, ABCA3, ABCA4, ABCB8, ABCC1, ABCC4, ABCC5, ABCC6, ABCD2, ABCD3, ABCE1, ABCG1, ABCG2, ABHD1, ABHD8, ABI1, ABLIM2, ABTB2,
ACAA1, ACAD10, ACADM, ACAP3, ACBD6, ACE, ACE2, ACER2, ACER3, ACKR2, ACKR3, ACO1, ACO2, ACOT1, ACOT2, ACOT4, ACOT6, ACSL3, ACTG1, ACTL6B, ACTL8, ACTN1, ACTN4, ACTR1B, ACVR1,
ACVR2A, ADA, ADAD1, ADAM19, ADAM22, ADAM9, ADAMTS2, ADAMTS8, ADAMTSL4, ADAR, ADAT2, ADCK1, ADCY1, ADCY2, ADCY5, ADCY9, ADD3, ADGRA2, ADGRB2, ADGRE5, ADH5, ADHFE1, ADIG, ADIPOR1, ADM2,
ADO, ADORA2B, ADPGK, ADPRS, ADRA1D, ADRA2C, ADRB1, ADRB3, ADRM1, AFG3L1P, AFG3L2, AGBL3, AGBL5, AGFG1, AGGF1, AGO1, AGO3, AGPAT2, AGPAT5, AHCTF1, AHCYL2, AHDC1, AHI1, AHR, AHSP,
AICDA, AJAP1, AJUBA, AK3, AKAP1, AKAP10, AKAP12, AKAP19, AKAP3, AKAP9, AKR1B1, AKR7A2, AKTIP, ALAD, ALAS1, ALDH1A2, ALDH1L1, ALDH2, ALDH7A1, ALG1, ALG12, ALG5, ALG9, ALKBH2, ALKBH4,
ALKBH5, ALOXE3, ALS2, ALS2CL, ALX3, ALX4, ALYREF, AMBRA1, AMD1, AMD1P2, AMER2, AMH, AMIGO2, AMMECR1L, AMN, ANAPC10, ANAPC11, ANAPC13, ANAPC7, ANGPTL4, ANGPTL6, ANKH, ANKIB1, ANKLE2, ANKRD1,
ANKRD10, ANKRD13A, ANKRD13C, ANKRD27, ANKRD37, ANKRD40, ANKRD46, ANKRD54, ANKS1A, ANLN, ANO6, ANP32B, ANTXR1, ANTXR2, ANXA1, ANXA2, ANXA8, AOAH, AP1G1, AP1S2, AP1S3, AP2A2, AP2B1, AP3B1, AP3B2,
AP4M1, AP5B1, AP5M1, AP5S1, APBA2, APBB2, API5, APIP, APLNR, APLP2, APOC1, APOM, APP, APPBP2, APRT, ARAP1, ARC, ARF1, ARF3, ARF4, ARF6, ARFGAP2, ARFGAP3, ARFGEF1, ARGLU1,
ARHGAP23, ARHGAP26, ARHGAP31, ARHGAP44, ARHGAP45, ARHGDIA, ARHGEF12, ARHGEF4, ARID5A, ARID5B, ARIH1, ARIH2, ARL10, ARL13B, ARL2, ARL2BP, ARL4A, ARL4C, ARL5A, ARMC1, ARMC6, ARMC7, ARMC8, ARPC5, ARPC5L,
ARRB1, ARRB2, ARRDC2, ARSB, ARTN, ARVCF, ARX, ASAH1, ASAP1, ASAP2, ASB10, ASB4, ASCL1, ASCL2, ASF1A, ASH2L, ASNS, ASPDH, ASPH, ASPSCR1, ASS1, ASTL, ASTN1, ASXL1, ATAD2,
ATAD2B, ATAD3A, ATE1, ATF4, ATF7IP, ATG10, ATG16L1, ATG3, ATG4B, ATG4C, ATL1, ATN1, ATOH8, ATP10A, ATP13A1, ATP1A1, ATP1A3, ATP1B1, ATP23, ATP2A3, ATP4A, ATP5F1A, ATP5F1C, ATP5IF1, ATP5PF,
ATP5PO, ATP6V0A4, ATP6V0B, ATP6V1B2, ATP6V1F, ATP8B1, ATPAF1, ATPAF2, ATRNL1, ATXN7L1, AUH, AURKA, AURKAIP1, AVPR1A, AXIN2, AZI2, AZIN1, AZIN2, B3GALNT1, B3GALNT2, B3GALT6, B3GNT9, B4GALNT1, B4GALNT3, B4GALT1,
B4GALT2, B4GALT3, BABAM2, BACC1, BACH2, BAG1, BAG2, BAG3, BAG5, BAG6, BAIAP2, BAMBI, BANF2, BANP, BARX2, BBS4, BCAN, BCAR1, BCAR3, BCAT1, BCKDK, BCL11A, BCL11B, BCL2L2, BCL3,
BCL6, BCL9, BCLAF1, BCOR, BDNF, BEND5, BEX3, BHLHE22, BHLHE23, BICD1, BICD2, BID, BIRC6, BIRC8, BKGD, BLCAP, BLM, BLOC1S3, BMF, BMI1, BMP2, BMP4, BMP7, BMP8A, BMPER,
BMPR1A, BMPR2, BMS1, BNIP2, BNIP3, BOK, BOLA1, BPHL, BPNT1, BPNT2, BPY2, BRAF, BRAP, BRAT1, BRCA2, BRD1, BRD2, BRD3, BRD9, BRINP2, BSG, BSND, BST1, BST2, BTAF1,
BTBD1, BTBD6, BTD, BTG1, BTNL2, BTNL8, BUB3, C11orf58, C12orf57, C16orf46, C16orf54, C16orf89, C18orf32, C19orf53, C19orf67, C1orf115, C1orf174, C1orf50, C1orf52, C1QA, C1QBP, C1QL1, C1QL2, C1QL4, C20orf96,
C2CD2, C2CD2L, C3orf70, C5orf24, C8orf34, C9orf43, C9orf50, CA11, CA12, CA14, CA2, CA5A, CA7, CAB39, CAB39L, CABLES1, CABLES2, CABP2, CABP7, CACHD1, CACNA1B, CACNB2, CACNG2, CACUL1, CACYBP,
CALCB, CALHM6, CALM1, CALN1, CALR, CAMK1D, CAMK2B, CAMK2D, CAMKV, CAP1, CAP2, CAPG, CAPN2, CAPN7, CAPNS1, CARNMT1, CASKIN2, CASP9, CASTOR3P, CATSPER2, CATSPERG, CAV2, CAV3, CAVIN3, CBFB,
CBLB, CBLN1, CBLN2, CBR3, CBX1, CBX2, CBX3, CBX4, CC2D1B, CCDC106, CCDC12, CCDC124, CCDC125, CCDC126, CCDC177, CCDC3, CCDC40, CCDC50, CCDC6, CCDC69, CCDC71L, CCDC85B, CCDC88A, CCHCR1, CCKBR,
CCL4, CCN1, CCN2, CCNA1, CCNA2, CCNC, CCND2, CCNE2, CCNG2, CCNJ, CCNL2, CCNQ, CCNY, CCP110, CCPG1, CCR4, CCSER2, CCT4, CD151, CD164, CD180, CD2, CD38, CD44, CD47,
CD55, CD68, CD83, CD9, CD99, CDC16, CDC25A, CDC37L1, CDC42BPB, CDC42SE1, CDC5L, CDC7, CDC73, CDCA4, CDCA7, CDH11, CDH16, CDH24, CDH3, CDH4, CDHR5, CDK11B, CDK14, CDK19, CDK5,
CDK5R1, CDK5R2, CDK5RAP1, CDK6, CDKL2, CDKN1A, CDKN1B, CDKN1C, CDKN2A, CDKN2AIP, CDKN2B, CDKN2C, CDNF, CDR2, CDS2, CDT1, CDV3, CDX2, CDY2A, CEBPB, CEBPZ, CELF1, CELSR2, CELSR3, CEMIP,
CENPM, CENPN, CENPP, CEP120, CEP135, CEP68, CEP78, CEP95, CERS1, CERS2, CERS5, CERS6, CERT1, CES3, CETN3, CFAP20DC, CFAP418, CFAP68, CFAP96, CFDP1, CFI, CFL1, CFL2, CFLAR, CFTR,
CGA, CGAS, CHAF1A, CHAMP1, CHCHD1, CHCHD4, CHCHD5, CHCHD6, CHD1L, CHD2, CHD7, CHD9, CHERP, CHFR, CHGB, CHKA, CHML, CHMP1A, CHMP5, CHPF, CHRAC1, CHRNA4, CHRNB2, CHST1, CHST10,
CHST11, CHST14, CHST2, CHST3, CHST7, CHST8, CIAPIN1, CIBAR1, CIDEB, CIDEC, CILK1, CINP, CIPC, CISD1, CISH, CITED2, CIZ1, CKAP2, CKAP5, CKB, CKLF, CLCC1, CLCF1, CLCN2, CLCN3,
CLCN5, CLDN4, CLEC1A, CLEC4D, CLIC4, CLK1, CLK3, CLN8, CLNS1A, CLOCK, CLSTN3, CMC1, CMC2, CMKLR2, CMPK1, CMTM1, CMTM3, CMTM4, CMTR1, CNBP, CNEP1R1, CNGA3, CNIH3, CNIH4, CNKSR3,
CNMD, CNN3, CNNM1, CNNM2, CNNM3, CNOT11, CNOT2, CNOT3, CNOT6, CNOT7, CNOT8, CNOT9, CNP, CNR1, CNR2, COA8, COBLL1, COG2, COG5, COG6, COIL, COL15A1, COL27A1, COL4A1, COL4A2,
COL5A1, COL8A2, COLGALT1, COLGALT2, COMMD3, COMMD7, COMTD1, COPB1, COPG2, COPRS, COPS5, COPS6, COPS8, COQ10B, COQ5, COQ8B, COQ9, CORO6, COX11, COX20, COX4I1, COX5A, COX6A1, COXFA4L3, CPE,
CPEB1, CPEB3, CPLX1, CPNE1, CPNE2, CPNE7, CPSF2, CPSF4, CPT1B, CPT1C, CPXM2, CRACR2B, CRADD, CRAT, CREB1, CREB3, CREB3L3, CREG2, CRELD2, CRHBP, CRIP1, CRIP2, CRLF3, CROT, CRPPA,
CRTAP, CRTC1, CRY1, CRYAA, CSAD, CSE1L, CSF1, CSF2RA, CSMD2, CSNK1A1, CSNK1D, CSNK2A1, CSNK2A2, CSRP2, CSRP3, CST8, CSTF1, CTBP2, CTCF, CTDP1, CTNNA1, CTNNA3, CTNNAL1, CTNNB1, CTSG,
CTXN1, CUL2, CUL3, CUL4A, CUL4B, CUL5, CUX1, CUX2, CXCL12, CXCL14, CYB5B, CYC1, CYGB, CYLD, CYP1B1, CYP20A1, CYP27A1, CYP2R1, CYREN, CYRIA, DAB1, DACT2, DAD1, DAP, DAP3,
DAPK1, DAPK3, DAZL, DBF4, DBR1, DCAF10, DCAF13, DCAKD, DCD, DCK, DCLK2, DCLRE1A, DCN, DCP1A, DCP1B, DCT, DCTD, DCTN2, DCUN1D2, DCUN1D5, DDAH1, DDR2, DDX10, DDX18, DDX19A,
DDX19B, DDX20, DDX28, DDX31, DDX4, DDX5, DDX50, DDX59, DDX6, DEAF1, DEDD, DEF8, DEFA1, DEFA5, DEK, DENND5B, DENR, DEPDC1B, DEPTOR, DESI2, DFFB, DGAT1, DGKD, DGKI, DGKZ,
DHCR24, DHPS, DHRS1, DHRS3, DHX15, DHX32, DHX34, DHX9, DIAPH3, DIDO1, DIPK2A, DIS3, DIS3L, DIS3L2, DISC1, DKK2, DKK3, DKKL1, DLD, DLEU7, DLG1, DLGAP2, DLL1, DLL4, DLST,
DLX1, DLX2, DLX5, DLX6, DMAP1, DMRT1, DNA2, DNAAF10, DNAAF19, DNAAF2, DNAAF9, DNAH9, DNAJA1, DNAJB1, DNAJB3P, DNAJB4, DNAJB6, DNAJC1, DNAJC11, DNAJC16, DNAJC2, DNAJC21, DNAJC4, DNAJC5, DNAJC6,
DNAJC8, DNALI1, DNASE2, DNER, DNLZ, DNM1, DNM1L, DNMT3B, DOCK1, DOCK4, DOCK5, DOCK7, DOK2, DOK4, DOLK, DOLPP1, DONSON, DPAGT1, DPF3, DPH1, DPH2, DPM1, DPP4, DPP6, DPPA2,
DPPA3, DPYSL2, DRC8, DRC9, DRD2, DSCAM, DSCR8, DSE, DSG2, DSTN, DSTYK, DTNB, DTX3, DTX4, DTYMK, DUS2, DUS4L, DUSP1, DUSP12, DUSP2, DUSP3, DUSP4, DUSP6, DYM, DYNC1I1,
DYNC1LI2, DYNC2H1, DYNC2I1, DYNC2I2, DYNLL1, DYNLL2, DYRK2, DYRK3, E2F1, E2F2, E2F4, E2F5, E2F6, E2F8, EAF2, EAPP, EARS2, EBF1, EBPL, ECD, ECE2, ECEL1, EDDM3A, EDEM1, EDEM3,
EDF1, EDN2, EEA1, EED, EEF2, EEF2KMT, EEFSEC, EFEMP1, EFHD1, EFNA5, EFNB1, EFNB2, EFR3A, EFTUD2, EGLN3, EGR1, EHD3, EHD4, EID1, EID3, EIF2A, EIF2B5, EIF3A, EIF3B, EIF3F,
EIF4A1, EIF4A2, EIF4E2, EIF4E3, EIF4EBP1, EIF4EBP2, EIF4G2, EIF4G3, EIF4H, EIF5A, ELAPOR2, ELAVL2, ELF1, ELK3, ELL3, ELMOD2, ELOVL4, ELOVL6, EMC8, EMILIN1, EMILIN2, EMP1, EMP2, EMX2, ENC1,
ENDOD1, ENDOG, ENKD1, ENO3, ENOPH1, ENOX1, ENPP4, ENPP7, ENTPD4, EOGT, EOMES, EPAS1, EPB41L4A, EPB41L5, EPC1, EPC2, EPHA1, EPHA4, EPHA7, EPHB3, EPHB4, EPM2AIP1, EPN1, EPN2, EPOP,
EPRS1, EPS8, ERAL1, ERBB2, ERBB3, ERBB4, ERC2, ERCC6, ERCC6L2, EREG, ERGIC2, ERI1, ERICH1, ERLIN1, ERN1, ERO1A, ERO1B, ESM1, ESX1, ESYT2, ESYT3, ETF1, ETFB, ETNK2, ETS1,
ETS2, ETV3, ETV4, ETV6, EVC, EVC2, EVL, EVX1, EXOC1, EXOC2, EXOC5, EXOC8, EXOSC3, EXOSC6, EXOSC8, EXT2, EYA1, EZH2, EZR, F8A1, FAAH, FAAP100, FABP7, FABP9, FAF1,
FAF2, FAIM, FAM107A, FAM107B, FAM110B, FAM110C, FAM120C, FAM13B, FAM149B1, FAM162A, FAM171B, FAM174A, FAM181B, FAM185A, FAM204A, FAM219B, FAM3C, FAM3D, FAM53A, FAM53B, FAM78A, FAM9C, FANCF, FANK1, FAR1,
FARS2, FARSA, FASN, FAT1, FBLN1, FBLN5, FBN2, FBRSL1, FBXL15, FBXL2, FBXL4, FBXL6, FBXL7, FBXL8, FBXO21, FBXO22, FBXO25, FBXO27, FBXO30, FBXO34, FBXO42, FBXO46, FBXO7, FBXO9, FBXW11,
FBXW2, FCHSD1, FCN2, FDX1, FEM1B, FER, FGD3, FGD4, FGD6, FGF14, FGF18, FGF2, FGF20, FGF22, FGF23, FGF6, FGF8, FGF9, FGFBP3, FGFR1, FGFR4, FHDC1, FHIT, FIBP, FICD,
FITM2, FJX1, FKBP10, FKBP4, FKBP6, FLII, FLNB, FLRT2, FLT3, FLT4, FMN2, FMNL1, FMO1, FMOD, FN1, FN3K, FNDC1, FNDC10, FNDC3A, FNDC3B, FOLH1, FOXA1, FOXB1, FOXC2, FOXD1,
FOXD2, FOXD3, FOXE1, FOXE3, FOXF1, FOXJ2, FOXJ3, FOXL1, FOXL2, FOXM1, FOXN3, FOXO1, FOXO3, FOXO6, FOXP1, FOXQ1, FRAS1, FRAT1, FRAT2, FRG1, FRMD6, FRS2, FRZB, FSAF1, FSD2,
FSTL1, FSTL4, FUBP1, FURIN, FUT8, FZD1, FZD2, FZD3, FZD4, FZD5, FZD7, FZD8, G0S2, GAB1, GAB2, GABARAPL2, GABPA, GABPB1, GABRA4, GABRA5, GAD2, GAGE1, GALC, GALNT14, GALNT2,
GALR2, GALR3, GAPVD1, GAR1, GARS1, GAS1, GAS2L1, GAS6, GAS7, GASK1B, GATA6, GATC, GBA2, GBX2, GCAT, GCFC2, GCH1, GCK, GCLC, GDF1, GDF11, GDF2, GDF6, GDNF, GDPD5,
GFER, GFI1, GFPT2, GFRA1, GFRA2, GGA1, GGA2, GGA3, GGH, GHR, GHRHR, GID4, GIGYF2, GINS3, GIT2, GJA9, GJC1, GLI3, GLIPR2, GLRX, GLRX2, GLRX3, GLUL, GMCL1, GMEB2,
GMNN, GNA13, GNAI1, GNAI2, GNAL, GNAQ, GNAS, GNB1L, GNG4, GNL1, GNPAT, GNPDA1, GNPNAT1, GNPTAB, GOLGA1, GOLGA5, GOLGA7, GOLM1, GOLPH3, GOLT1B, GORASP2, GOT2, GP1BB, GP5, GPA33,
GPATCH1, GPATCH3, GPC1, GPC3, GPC4, GPC6, GPCPD1, GPD1L, GPR135, GPR139, GPR180, GPR26, GPR31, GPR39, GPR85, GPRC5C, GPSM2, GPT2, GRAMD1A, GRB14, GRB7, GREM2, GRHL3, GRID1, GRIK3,
GRIK4, GRM6, GRPR, GSC, GSDME, GSK3B, GSPT1, GSR, GSTCD, GSTM1, GSTO2, GSTZ1, GTF2A2, GTF2F2, GTF2IRD2, GTF3A, GTF3C4, GTPBP1, GUCY2C, GULP1, H1-0, H1-6, H2AX, H2BC21, H2BP2,
H3C2, H4C14, HACD3, HACE1, HAND1, HAND2, HAO2, HAPLN1, HAS3, HASPIN, HAUS1, HAUS4, HCCS, HCLS1, HCRTR2, HDAC2, HDGFL3, HEATR3, HENMT1, HERC2, HERC3, HERPUD2, HES5, HEXA, HEXB,
HEY1, HGD, HHAT, HHEX, HHIP, HIC1, HIF1A, HIF1AN, HIGD1A, HIGD2A, HINT1, HINT2, HIPK3, HIRA, HIVEP1, HJV, HLA-A, HLA-DOB, HLA-DQB1, HLX, HMCES, HMCN1, HMG20A, HMGA1, HMGA2,
HMGB1, HMGCR, HMGN1, HMGN2, HMGN3, HMGN5, HMGXB3, HMOX1, HMX2, HNRNPA2B1, HNRNPAB, HNRNPDL, HNRNPH1, HNRNPK, HNRNPLL, HOMER1, HOMEZ, HOOK1, HOOK2, HOOK3, HOPX, HOXA1, HOXA10, HOXA11, HOXA2,
HOXA7, HOXA9, HOXB9, HOXC6, HOXD1, HOXD8, HOXD9, HP1BP3, HPCA, HPDL, HPS3, HPS6, HR, HRK, HS3ST3A1, HS3ST3B1, HS6ST1, HS6ST3, HSBP1, HSD17B8, HSF2, HSF4, HSP90AA1, HSPA14, HSPA1A,
HSPA1B, HSPA1L, HSPA4, HSPA4L, HSPA9, HSPB1, HSPB8, HSPD1, HSPE1, HTR6, HTRA1, HUNK, HYAL2, HYAL3, HYCC1, HYI, HYPK, IARS2, IBA57, ICA1, ID1, ID2, ID4, IDH1, IDH2,
IER2, IER5, IER5L, IFITM1, IFITM2, IFITM3, IFRD1, IFRD2, IFT80, IFT88, IGBP1, IGF1R, IGF2R, IGFBP2, IGFBP3, IGFBP4, IGFBP5, IGFBP6, IGFBP7, IGFBPL1, IGHG2, IGSF21, IHH, IKZF1, IKZF3,
IL10RB, IL12B, IL17A, IL1R1, IL1RAP, IL22RA1, IL2RG, IL6, IL6R, IL6ST, IL9R, ILKAP, IMP3, IMPA2, IMPACT, IMPDH1, INA, INAVA, ING1, ING5, INHA, INHBA, INHBE, INKA2, INO80,
INSIG1, INSIG2, INSM1, INSM2, INTS11, INTS12, INTS14, INTS5, INTS8, IP6K1, IPMK, IPO11, IPO8, IPO9, IQCE, IQSEC3, IRAK1BP1, IRF2BPL, IRS1, IRS2, IRX1, IRX2, IRX3, IRX5, ISCA1,
ISL1, ISL2, ISLR2, IST1, ITFG1, ITGA11, ITGA3, ITGA5, ITGAV, ITGB1, ITGB4, ITPKC, ITPR3, IZUMO4, JADE3, JAG1, JAG2, JAGN1, JAK1, JAK3, JMY, JOSD1, JOSD2, JPH3, JUN,
JUNB, JUND, JUP, KANK4, KANSL2, KARS1, KAT5, KAT6A, KATNAL1, KBTBD7, KCNA1, KCNA3, KCNA4, KCNA5, KCNA6, KCNA7, KCNB1, KCNC1, KCNC3, KCNC4, KCND2, KCND3, KCNE4, KCNF1, KCNG1,
KCNH1, KCNH4, KCNJ10, KCNJ4, KCNK1, KCNK15, KCNMB4, KCNN1, KCNN2, KCNQ1, KCNRG, KCNS2, KCTD12, KCTD13, KCTD15, KCTD18, KCTD21, KCTD5, KCTD8, KDELR3, KDM1A, KDM2A, KDM3A, KDM4C, KDM5B,
KDM6A, KDR, KDSR, KEAP1, KHDC3L, KHDRBS1, KIAA0319L, KIAA1328, KIAA2013, KICS2, KIF13A, KIF23, KIF25, KIF26B, KIF2A, KIF2C, KIF5A, KIFBP, KIFC3, KIN, KIRREL3, KIT, KLF1, KLF10, KLF12,
KLF13, KLF15, KLF16, KLF2, KLF5, KLF6, KLF9, KLHDC1, KLHDC4, KLHL12, KLHL21, KLHL27, KLHL28, KLHL31, KLHL9, KLRG2, KMO, KMT5B, KNOP1, KPNA1, KPNA2, KPNA4, KRIT1, KRR1, KRT19,
KRT7, KSR1, KY, LAD1, LAMA1, LAMC2, LAMP5, LARGE1, LARGE2, LARP6, LASP1, LBR, LBX1, LCP2, LCT, LDHB, LDHD, LDLRAP1, LEF1, LEFTY2, LETM1, LETMD1, LFNG, LHFPL6, LHX2,
LHX4, LHX5, LHX9, LIFR, LIG3, LIG4, LIMK1, LIN7C, LIPE, LIPH, LIPT2, LMLN, LMNTD2, LMO1, LMO2, LMO3, LMTK1, LMX1A, LMX1B, LNPEP, LOC102288414, LOC646862, LONP1, LONRF3, LPAR3,
LPCAT1, LPCAT4, LPIN1, LRCH4, LRFN2, LRFN4, LRFN5, LRIG1, LRIG2, LRP10, LRP2, LRP4, LRP5, LRPPRC, LRRC2, LRRC25, LRRC3B, LRRC40, LRRC41, LRRC4C, LRRC58, LRRC59, LRRC7, LRRC8A, LRRC8D,
LRRCC1, LRRK2, LRRN2, LRWD1, LSAMP, LSM11, LSM14A, LSM14B, LSM2, LSM6, LTB4R, LTB4R2, LTBP2, LUC7L3, LUM, LURAP1L, LY96, LYN, LYPD1, LYPLA1, LYRM2, LYRM4, LYRM7, LYSET, LYSMD2,
LZTS1, MAB21L2, MACIR, MACROD1, MACROD2, MACROH2A2, MADD, MAF1, MAFG, MAGI1, MAGI3, MAGOH, MALT1, MAN1A2, MAN2A1, MANF, MAP10, MAP1LC3B, MAP2K2, MAP2K3, MAP2K5, MAP3K1, MAP3K11, MAP3K14, MAP3K21,
MAP3K4, MAP3K5, MAP3K6, MAP3K7CL, MAP3K9, MAP4, MAP4K5, MAP6, MAP6D1, MAP7, MAP7D1, MAPK1, MAPK6, MAPKAPK3, MAPRE2, MAPRE3, MAPT, MARS1, MASTL, MAT2A, MATCAP1, MATN1, MATR3, MAU2, MB21D2,
MBD2, MBOAT7, MBTPS1, MC3R, MCCC2, MCHR1, MCL1, MCM5, MCM8, MCOLN1, MCPH1, MCRIP2, MCTP1, MCTS2, MDFIC, MDH2, MDM4, MDN1, ME2, MECOM, MECR, MED14, MED25, MEF2A, MEF2C,
MEGF9, MEIS1, MEN1, MEOX2, MEP1A, MERTK, MESP2, MEST, METTL21A, METTL26, METTL2B, METTL5, MEX3C, MFAP1, MFGE8, MFN1, MFSD11, MFSD2A, MGAT1, MGAT2, MGAT4C, MGAT5, MGLL, MGMT, MGR2
